Organism: Sus scrofa
Source: Gene Ontology annotations
Aspect: molecular function
Evidence codes: IBA biological aspect of ancestor; IEA electronic annotation

Genes annotated directly (3):
- CAMK2N1: enables, IBA
- CAMK2N2: enables, IBA; IEA
- CIB1 (calcium and integrin binding 1): enables, IEA

GO term: calcium-dependent protein kinase inhibitor activity
Binds to and stops, prevents or reduces the activity of a calcium-dependent protein kinase.
Identifier: GO:0008427
Parent terms: is a calcium-dependent protein kinase regulator activity; is a protein serine/threonine kinase inhibitor activity
